Organism: Homo sapiens
Source: Harmonizome dataset NURSA Protein Complexes
Set type: protein complex
Association: protein-protein complex associations by identification of protein in complex recovered using IP-MS
Measurement: protein complex by immuno-precipitation followed by mass spectrometry

Genes (98):
ACTB, ACTC1, ACTL6A, AHNAK, BLM, CCT3, CCT4, COIL, COPZ1, CT45A3, DDX21, DDX39A, DDX3X, DDX46, DDX5, DDX52, DHX15, DKC1, DNM2, DSP, EEF1A1, EEF1A2, EIF4A1, EIF4A2, ELAVL1,
EPRS1, FNBP4, GTF2I, HEATR1, HLTF, HNRNPK, HNRNPM, HNRNPU, HSF1, HSF2, HSP90AA1, HSP90B1, HSPA1B, HSPA5, HSPA6, HSPA8, HSPA9, JMJD1C, KCTD20, KIF23, LMNA, MATR3, MKI67, MSANTD4, MYO1E,
NAT10, NBEAL2, NHP2, NOLC1, NOP56, NOP58, NUMA1, NUP107, NUP98, PARP1, PCBP2, PHF8, POLR1A, POLR1B, POLR1C, POLR1E, POLR1G, PTBP1, PUF60, RACGAP1, RAD21, RANGAP1, RAVER1, RBM15, RFC1,
RFC4, RIF1, RPRD2, RUVBL1, RUVBL2, SEPTIN9, SMARCA1, SMARCA4, SMARCC2, SMC3, TBL1XR1, TCOF1, TOP1, TOP2A, TOP2B, TRIP13, TUBA1B, TUBA3E, TUBB, TUBB4B, UBTF, WAC, WRNIP1

Gene list: BL2841 (MED12)
